Organism: Homo sapiens
Source: Probes & Drugs

Targets (5):
- CCR5 (C-C motif chemokine receptor 5): antagonist; biochemical pActivity 8.3
- CXCR4 (C-X-C motif chemokine receptor 4): antagonist; biochemical pActivity 8.2
- CCR1 (C-C motif chemokine receptor 1): antagonist; biochemical pActivity 8.1
- CCR8 (C-C motif chemokine receptor 8): antagonist; biochemical pActivity 8.1
- CCR2 (C-C motif chemokine receptor 2): antagonist; biochemical pActivity 9.1

Compound: vMIP-II
